acetyl-CoA hydrolase activity
Candida tropicalis MYA-3404, Gene Ontology annotations

Catalysis of the reaction: acetyl-CoA + H2O = acetate + CoA + H+.

Identifier: GO:0003986
Parent terms: is a acyl-CoA hydrolase activity
Aspect: molecular function
Evidence codes: IEA electronic annotation

Genes annotated directly (1):
- ACH1 (acetyl-CoA hydrolase): enables, IEA
